Organism: Danio rerio
Source: FishEnrichr library GO Cellular Component 2018
Set type: genes annotated to a Gene Ontology cellular component

Genes (34):
- mrpl19 (mitochondrial ribosomal protein L19)
- mrpl41 (mitochondrial ribosomal protein L41)
- si:ch211-275j6
- mrpl11 (mitochondrial ribosomal protein L11)
- mrpl16 (mitochondrial ribosomal protein L16)
- mrpl2 (mitochondrial ribosomal protein L2)
- mrpl27 (mitochondrial ribosomal protein L27)
- mrpl21 (mitochondrial ribosomal protein L21)
- mrpl24 (mitochondrial ribosomal protein L24)
- mrpl10 (mitochondrial ribosomal protein L10)
- mrpl36 (mitochondrial ribosomal protein L36)
- mrpl58 (mitochondrial ribosomal protein L58)
- mrpl49 (mitochondrial ribosomal protein L49)
- mrpl32 (mitochondrial ribosomal protein L32)
- mrpl52 (mitochondrial ribosomal protein L52)
- mrpl46 (mitochondrial ribosomal protein L46)
- mrpl13 (mitochondrial ribosomal protein L13)
- mrpl47 (mitochondrial ribosomal protein L47)
- mrpl17 (mitochondrial ribosomal protein L17)
- mrpl38 (mitochondrial ribosomal protein L38)
- mrpl42 (mitochondrial ribosomal protein L42)
- mrpl54 (mitochondrial ribosomal protein L54)
- mrpl22 (mitochondrial ribosomal protein L22)
- mrpl4 (mitochondrial ribosomal protein L4)
- mrpl51 (mitochondrial ribosomal protein L51)
- mrpl23 (mitochondrial ribosomal protein L23)
- mrpl28 (mitochondrial ribosomal protein L28)
- mrpl12 (mitochondrial ribosomal protein L12)
- mrpl55 (mitochondrial ribosomal protein L55)
- nsun3 (NOP2/Sun RNA methyltransferase 3)
- mrpl43 (mitochondrial ribosomal protein L43)
- mrpl15 (mitochondrial ribosomal protein L15)
- mrpl14 (mitochondrial ribosomal protein L14)
- nsun4 (NOP2/Sun RNA methyltransferase 4)

Set: mitochondrial large ribosomal subunit (GO:0005762)
